Organism: Rattus norvegicus
Source: Rat Genome Database, Mammalian Phenotype annotations

Genes whose perturbation gives this phenotype (1):
- Dmd (dystrophin): PMID:41502415

Phenotype: impaired spatial working memory
impaired ability to spontaneously process spatial location information in order to navigate or perform other behavior using such location cues, without previous encounters or training at that location
Identifier: MP:0014370
Synonyms: decreased spatial working memory; reduced spatial working memory; spatial working memory deficit
Parent terms: is a abnormal spatial working memory
